positive regulation of membrane repolarization during ventricular cardiac muscle cell action potential
Macaca mulatta, Gene Ontology annotations

Any process that activates or increases the frequency, rate or extent of membrane repolarization during ventricular cardiac muscle cell action potential.

Identifier: GO:1905026
Synonyms: up regulation of membrane repolarization during ventricular cardiac muscle cell action potential; up-regulation of membrane repolarization during ventricular cardiac muscle cell action potential; upregulation of membrane repolarization during ventricular cardiac muscle cell action potential
Parent terms: is a regulation of membrane repolarization during ventricular cardiac muscle cell action potential; is a positive regulation of membrane repolarization during cardiac muscle cell action potential
Regulates: positively regulates membrane repolarization during ventricular cardiac muscle cell action potential
Aspect: biological process
Evidence codes: IEA electronic annotation

Genes annotated directly (1):
- RNF207 (ring finger protein 207): involved in, IEA
